Organism: Mus musculus
Source: RegNetwork

Targets (354):
2310057M21Rik, 9030619P08Rik, 9430038I01Rik, Acbd3, Acot8, Adamts9, Adrb2, Akap17b, Akap6, Alkal2, Ankrd34c, Ankrd49, Ap3m1, Apbb2, Arhgap15, Ash1l, Asic4, Asph, Atg2b, Atg5, AY702103, B230219D22Rik, Bahd1, Bcas3, Bcl2l11,
Blcap, Bsph1, Cadm3, Camk1d, Camk2a, Cask, Ccdc50, Cck, Ccndbp1, Cd6, Cdr2l, Cep350, Cep55, Cep70, Clip3, Cmya5, Cnga4, Cngb3, Cntn3, Col19a1, Col4a4, Col5a3, Col8a1, Copz2, Cox14,
Cpxcr1, Csmd3, Csnk2a1, Cul3, Cxcl9, Cxxc4, Cybb, Cyfip2, Dcun1d4, Dcx, Ddhd1, Ddx31, Defb20, Depdc1b, Dixdc1, Dlg1, Dlx2, Dnajb5, Dnajb9, Dock11, Dock3, Dot1l, Drc5, Dusp6, E2f4,
Ece2, Eif2s1, Eif4ebp2, Elapor2, Emc2, Emx2, Enah, Enc1, Entpd1, Eps8, Erbin, Erich4, Erlec1, Esr1, Esrrg, Etnk1, Etv5, Fam117a, Fam169a, Fbxl20, Fbxo8, Fgfr1, Flrt1, Fmn2, Fndc3a,
Foxd1, Fryl, Fubp3, Fzd5, Gabrb1, Gabrb2, Gas1, Gata6, Gcsh, Golga5, Gpr137c, Gpr19, Grb2, Gria1, Gucy1a2, Hat1, Hdlbp, Hfm1, Hgsnat, Hlf, Hmga2, Hnrnpa1, Hoxa1, Hoxd3os1, Hs6st2,
Hspa2, Htt, Hycc2, Ibtk, Igf2bp2, Ikzf5, Il15ra, Il19, Il25, Il7, Il9r, Ilf3, Ints6l, Ipo11, Iqsec3, Irak1, Isca1, Itch, Itpripl2, Itsn1, Jun, Kcnd2, Kdm7a, Kif1b, Klhl1,
Klhl20, Klhl41, Lamc2, Larp4, Leng8, Lima1, Lrig1, Lrp8, Ltf, Lysmd1, Magea13, Man2a1, Map2k6, Mapk10, Marf1, Mest, Mga, Minpp1, Mitf, Mllt3, Mmel1, Mnt, Mtcl1, Mtm1, Mtmr12,
Myzap, Naa30, Neurog2, Nfia, Nfx1, Nfyb, Nol4, Nono, Npas3, Nploc4, Nr1i3, Nrp2, Nsd3, Ntng1, Nudt4, Oas1h, Odz2, Oosp2, Or2bd2, Osbpl1a, Osgin2, Pabir2, Pak1, Papola, Patz1,
Pcmtd1, Pcnx2, Pde4b, Pde5a, Pef1, Pgm5, Phf1, Phf14, Phf3, Pigf, Pip4p2, Pkp4, Plaat1, Plce1, Pnrc1, Podxl, Postn, Ppig, Ppp1r9a, Ppp2cb, Ppp3cb, Ppp3r1, Ppp4r3a, Prdm6, Prok2,
Prpf39, Prss23, Prxl2a, Ptbp1, Ptrh2, Pxn, Pygo1, Rab1, Rab11fip3, Radil, Raly, Ranbp10, Rasgef1a, Rbbp6, Rce1, Recql, Relb, Rfx4, Rhox8, Rlf, Rmdn2, Rnf144a, Rprd2, Rrm1, Rundc3a,
Runx1t1, Scaf8, Scamp1, Scd1, Scg3, Scgb3a2, Scn10a, Sec14l1, Sec31a, Serinc4, Set, Setd3, Sh3rf1, Shc4, Sipa1l3, Slain1, Slamf6, Slc1a2, Slc1a3, Slc22a8, Slc25a17, Slc4a8, Slc8a1, Slf2, Slitrk5,
Smchd1, Smim11, Smim3, Smoc1, Smyd5, Snx13, Socs7, Son, Sorbs1, Sowahb, Spats2l, Spred1, Spred3, Srr, Srsf7, St18, Stk36, Sumo1, Suz12, Tbl1xr1, Tbx2, Tcaf3, Tceal5, Tcf4, Tead1,
Terf2, Thnsl1, Tm9sf3, Tmem117, Tmem33, Tmem38b, Tmem41a, Tmem74b, Tmt1b, Tnfaip2, Tnfrsf11a, Tnfrsf25, Tob2, Top2a, Tor2a, Trim44, Trim45, Triobp, Trp53bp2, Trpc5, Trpm3, Trrap, Tsc22d3, Tshr, Ttc39b,
Ttc9, Tut7, Txlng, Uap1, Ubn1, Unc5d, Uso1, Vdac3, Vps39, Wdr1, Wdr95, Xkr4, Ywhab, Zbtb33, Zbtb4, Zc3h15, Zdhhc9, Zeb2, Zfc3h1, Zfp148, Zfp207, Zfp281, Zfp36l2, Zfp423, Zfp521,
Zfp688, Zfr, Zkscan4, Zmynd11

Regulator: mmu-miR-216b-5p
